Transcription factor: CEBPE (CCAAT enhancer binding protein epsilon)
Species: Homo sapiens
Database: ChEA3 tissue library, innate immunity
Content: genes co-expressed with the factor in samples of this tissue

Co-expressed genes (299):
MPO, PTX4, MS4A3, SAMD10, ELANE, PRTN3, PRG2, RP11-872D17.8, ISL2, RP11-1259L22.2, RPL27A, MTATP6P1, RPL23A, LRP3, GATA2, AL589743.1, RPS17, DUXAP9, CICP16, SLC25A10, TAF10, CTB-63M22.1, AC004057.1, NBEAL1, KNOP1P4,
SNAPC4, MAZ, NUCB2, ANO7, PTPN7, OR7E94P, METTL26, OLIG1, MTCO1P28, FOXP4, KMT2D, RPS25, ARG1, PRSS57, DEFA1, SLC43A1, FBRSL1, RPL37, MROH6, NEIL3, RPL37A, RPL28, RP11-802O23.4, RPL27, SF3A2,
MT-CO2, SRM, ANKRD13D, MYC, PRRT4, CSNK2B, RNF44, ATP5MF, QTGAL, BCL2L12, SPDYE5, RP11-466H18.1, GTF3C5, POLR2J3, LYL1, NDUFB9, PRAM1, AC009065.1, P2RY2, ADGB, GS1-184P14.2, RP11-259G18.2, PMS2P3, NFIC, RP1-85D24.3,
OR7E38P, RPS2, ZBTB7A, TRIR, MBD6, MRPL2, LLNLR-304A6.2, ALG1L13P, BANF1, CTD-2369P2.12, ERF, SNRPA, DAZAP1, PRAME, PMS2P10, OR7E128P, RAD23A, WASH7P, SUMO2P14, SERPINB10, AZU1, BPI, UBALD1, CEBPZOS, CDH24,
SOHLH2, MOSPD3, CTA-246H3.11, RP11-392E22.9, CEL, MT-ND1, WDR90, NTNG2, PHF12, KRTAP4-16, MIF, RPS26P6, TMC8, CNOT3, AC083855.5, RPS15, RP11-274B21.2, IGSF10, AL365181.1, ORM2, LY6G5B, RP11-1134I14.2, NCF4, RP3-405J10.2, PAM16,
TERT, RP11-384K6.6, ADGRG3, SLC35F2, RPL17, SPDYE22P, ATXN2L, SLC19A1, MAP2K7, SETD1A, JSRP1, FBL, JMJD8, WT1, RBMS2P1, LRP5L, BRPF1, PRR14, EPX, RFLNB, PRR12, B3GNT8, OST4, SF3B4, ANKRD18A,
RPL18A, CPSF1, AC021876.4, DDX11, ZNF580, SPDYE16, PITX1, FIZ1, SERTAD4BP, TGM5, RP11-206L10.2, RP11-359P18.7, ZNF865, SETD6, SLC27A2, LOXHD1, RAB40C, UXT, CKS1BP3, BAHCC1, NPRL3, ATP5PF, IGF2BP1, ALOX5AP, SSU72,
AC024162.2, PABPN1, ARMH1, RPS28, UBE2I, RPS4X, MTND4P32, FHL3, CEACAM6, D2HGDH, NOC2L, MBD1, NFATC3, CRTC1, U2AF2, RPL23AP50, GTF2IP12, MLST8, TRERF1, ZYX, BRD4, XRCC3, VIT, SPDYE3, EIF2S2,
RP3-521E19.3, KCNK5, C21orf58, GATAD2A, DBF4B, KMT2B, RPA4, PPAN-P2RY11, PRR13, PPP1R35, IMPA2, RWDD4P2, SRRT, IRF2BP1, HNRNPA1P76, FAM157A, RPL11, ATP5MG, RPL12, ERCC1, FP325331.1, TGFB1, ARHGEF1, POLR1D, TRIB3,
MT-ND2, RECQL4, SORD2P, AC024592.12, OR10A2, RP11-1007J8.1, MRPL4, NXF3, SMIM43, RTRAF, MRPL3, RPL9, RPL38, LYAR, MPZ, TRIB1, SRP72, HNRNPA1P68, INSR, TBC1D10B, RNF24, HCFC1, RP11-96J15.1, MT-ATP6, CRTC2,
OR2D3, SF3B6, PDP2, MCTP2, RPL36, RAB5CP1, GRK2, SLC25A39P1, TXNDC17, RACK1, POLR2I, CXXC1, EXOSC8, RP11-291L22.9, GARS1, ADM5, NACC1, RPF2, EBP, CCDC88C, RP11-354B3.1, MPV17L, SPDYE6, ZDHHC3, TAF4B,
MT-ND3, SRCAP, RPS11, ATP5MK, SETD1B, PER2, MT-CYB, OLIG2, RPL29, DGKZ, OGG1, DUXAP8, EXOSC5, RP11-379K17.9, FGFRL1, ZNF668, MTND6P4, AGAP7P, STAG3L3, RP11-59H1.1, CICP26, MACROD1, ARHGDIA, ENOSF1
